GO term: dihydrofolate reductase activity
Species: Dictyostelium discoideum
Database: Gene Ontology annotations
Description: Catalysis of the reaction: 5,6,7,8-tetrahydrofolate + NADP+ = 7,8-dihydrofolate + NADPH + H+.
Identifier: GO:0004146
Synonyms: dihydrofolate reduction
Parent terms: is a oxidoreductase activity, acting on the CH-NH group of donors, NAD or NADP as acceptor
Aspect: molecular function
Evidence codes: IBA biological aspect of ancestor; IDA direct assay; IEA electronic annotation; ISS sequence or structural similarity

Genes annotated directly (1):
- DDB_G0286755 (dihydrofolate reductase): enables, IDA PMID:21871890; IEA; ISS; IBA
